Gene list: pseudokinase
Species: Homo sapiens
Database: Harmonizome dataset GeneRIF Biological Term Annotations
Set type: biological term
Association: gene-biological term associations from literature-supported statements describing functions of genes
Measurement: association by literature curation

Genes (10):
ATF4, JAK1, JAK2, JAK3, RPS6KC1, RPS6KL1, STYK1, TRIB3, TRIM63, TTN
